ADCK1 (aarF domain containing kinase 1)
Homo sapiens, KEA3, BioGRID 2021 library

Content: binding partners from BioGRID

Interacting proteins (39):
EXOC5, CHCHD3, PRELID1, CHCHD2, ATP5PO, P2RX5, VIPR2, MOV10, STOML2, LYPD4, OPRM1, PLAUR, ECH1, PMPCB, HMGA1, MTX1, SPACA1, FAM131B, C5AR2, TOMM5, ADCK1, TGFBR2, GLMP, CHRM4, APLNR,
SLC15A1, MTCH2, IMMT, GRPR, MLYCD, ATP5PD, MKNK2, SLC18A1, HNRNPDL, C1QBP, NXF1, IL13RA2, GNAI2, NPY2R
